# cytoplasmic microtubule organization (GO:0031122)

Organism: Rattus norvegicus
Source: miEAA, GO Annotations indirect mature

microRNAs (2):
rno-miR-133a-5p rno-miR-141-3p
